Organism: Homo sapiens
Source: Human Phenotype Ontology gene annotations

Genes with this phenotype in their diseases (74):
- PDE4D (phosphodiesterase 4D): PDE4D haploinsufficiency syndrome (ORPHA:439822, occasional)
- OTX2 (orthodenticle homeobox 2): Combined pituitary hormone deficiencies, genetic forms (ORPHA:95494, frequent)
- CD4 (CD4 molecule): Whipple disease (ORPHA:3452, frequent)
- GMPPA (GDP-mannose pyrophosphorylase A): Triple A syndrome (ORPHA:869, frequent)
- OTULIN (OTU deubiquitinase with linear linkage specificity): autoinflammation, panniculitis, and dermatosis syndrome, autosomal dominant (OMIM:621030, 1/1)
- CYP11B2 (cytochrome P450 family 11 subfamily B member 2): corticosterone methyloxidase type 1 deficiency (OMIM:203400); Early-onset familial hypoaldosteronism (ORPHA:556030, very frequent)
- REN (renin): renal tubular dysgenesis of genetic origin (OMIM:267430)
- ABCA3 (ATP binding cassette subfamily A member 3): Pediatric acute respiratory distress syndrome (ORPHA:685082, occasional)
- DCTN1 (dynactin subunit 1): Perry syndrome (ORPHA:178509, occasional)
- HADHB (hydroxyacyl-CoA dehydrogenase trifunctional multienzyme complex subunit beta): mitochondrial trifunctional protein deficiency 2 (OMIM:620300, 1/1)
- CASR (calcium sensing receptor): Autosomal dominant hypocalcemia (ORPHA:428, frequent)
- AAAS (aladin WD repeat nucleoporin): Triple A syndrome (ORPHA:869, frequent)
- ACE (angiotensin I converting enzyme): renal tubular dysgenesis of genetic origin (OMIM:267430)
- KIT (KIT proto-oncogene, receptor tyrosine kinase): Systemic mastocytosis with associated hematologic neoplasm (ORPHA:98849, occasional); Cutaneous mastocytoma (ORPHA:79455, occasional)
- IRF4 (interferon regulatory factor 4): Whipple disease (ORPHA:3452, frequent)
- VHL (von Hippel-Lindau tumor suppressor): Chuvash polycythemia (OMIM:263400)
- SFTPB (surfactant protein B): Pediatric acute respiratory distress syndrome (ORPHA:685082, occasional)
- ACAT1 (acetyl-CoA acetyltransferase 1): Beta-ketothiolase deficiency (ORPHA:134, occasional)
- MMACHC (metabolism of cobalamin associated C): methylmalonic aciduria and homocystinuria type cblC (OMIM:277400, 1/3)
- KYNU (kynureninase): Hydroxykynureninuria (ORPHA:79155, frequent)
- SFTPC (surfactant protein C): Pediatric acute respiratory distress syndrome (ORPHA:685082, occasional)
- SAA1 (serum amyloid A1): AA amyloidosis (ORPHA:85445, very frequent)
- STAR (steroidogenic acute regulatory protein): Familial glucocorticoid deficiency (ORPHA:361, very frequent)
- SRSF2 (serine and arginine rich splicing factor 2): Aggressive systemic mastocytosis (ORPHA:98850, frequent); Systemic mastocytosis with associated hematologic neoplasm (ORPHA:98849, occasional)
- AGT (angiotensinogen): renal tubular dysgenesis of genetic origin (OMIM:267430)
- GLI2 (GLI family zinc finger 2): Combined pituitary hormone deficiencies, genetic forms (ORPHA:95494, frequent)
- MC2R (melanocortin 2 receptor): Familial glucocorticoid deficiency (ORPHA:361, very frequent)
- MUC1 (mucin 1, cell surface associated): tubulointerstitial kidney disease, autosomal dominant, 2 (OMIM:174000)
- SCNN1A (sodium channel epithelial 1 subunit alpha): pseudohypoaldosteronism, type IB1, autosomal recessive (OMIM:264350, 10/10)
- PROP1 (PROP paired-like homeobox 1): Combined pituitary hormone deficiencies, genetic forms (ORPHA:95494, frequent); Non-acquired panhypopituitarism (ORPHA:90695, frequent)
- SERPING1 (serpin family G member 1): Hereditary angioedema type 1 (ORPHA:100050, occasional)
- CYP11A1 (cytochrome P450 family 11 subfamily A member 1): Inherited isolated adrenal insufficiency due to partial CYP11A1 deficiency (ORPHA:289548, very frequent); 46,XY difference of sex development-adrenal insufficiency due to CYP11A1 deficiency (ORPHA:168558, very frequent)
- HESX1 (HESX homeobox 1): Combined pituitary hormone deficiencies, genetic forms (ORPHA:95494, frequent)
- CD46 (CD46 molecule): HELLP syndrome (ORPHA:244242, occasional)
- GNA11 (G protein subunit alpha 11): Autosomal dominant hypocalcemia (ORPHA:428, frequent)
- TXNRD2 (thioredoxin reductase 2): Familial glucocorticoid deficiency (ORPHA:361, very frequent)
- CFH (complement factor H): HELLP syndrome (ORPHA:244242, occasional)
- FMR1 (fragile X messenger ribonucleoprotein 1): Fragile X-associated tremor/ataxia syndrome (ORPHA:93256, occasional)
- SCNN1B (sodium channel epithelial 1 subunit beta): pseudohypoaldosteronism, type IB2, autosomal recessive (OMIM:620125)
- CLCNKB (chloride voltage-gated channel Kb): Bartter disease type 3 (OMIM:607364)
- SLC25A20 (solute carrier family 25 member 20): Carnitine-acylcarnitine translocase deficiency (ORPHA:159, very frequent); carnitine-acylcarnitine translocase deficiency (OMIM:212138)
- TRAPPC11 (trafficking protein particle complex subunit 11): Triple A syndrome (ORPHA:869, frequent)
- TBX19 (T-box transcription factor 19): Congenital isolated ACTH deficiency (ORPHA:199296, very frequent)
- NFKB2 (nuclear factor kappa B subunit 2): Deficiency in anterior pituitary function-variable immunodeficiency syndrome (ORPHA:293978, very frequent)
- ASXL1 (ASXL transcriptional regulator 1): Aggressive systemic mastocytosis (ORPHA:98850, frequent); Systemic mastocytosis with associated hematologic neoplasm (ORPHA:98849, occasional)
- RYR1 (ryanodine receptor 1): Exercise-induced malignant hyperthermia (ORPHA:466650, occasional); malignant hyperthermia, susceptibility to, 1 (OMIM:145600)
- NR3C2 (nuclear receptor subfamily 3 group C member 2): autosomal dominant pseudohypoaldosteronism type 1 (OMIM:177735)
- HSD3B2 (hydroxy-delta-5-steroid dehydrogenase, 3 beta- and steroid delta-isomerase 2): Congenital adrenal hyperplasia due to 3-beta-hydroxysteroid dehydrogenase deficiency (ORPHA:90791, frequent)
- NNT (nicotinamide nucleotide transhydrogenase): Familial glucocorticoid deficiency (ORPHA:361, very frequent)
- HELLPAR (HELLP associated long non-coding RNA): HELLP syndrome (ORPHA:244242, occasional)
- RAB32 (RAB32, member RAS oncogene family): Parkinson disease 26, autosomal dominant, susceptibility to (OMIM:620923, 1/1)
- CDH23 (cadherin related 23): Prolactinoma (ORPHA:2965, frequent); TSH-secreting pituitary adenoma (ORPHA:91347, frequent)
- SIM1 (SIM bHLH transcription factor 1): Obesity due to SIM1 deficiency (ORPHA:369873, very frequent)
- ALB (albumin): congenital analbuminemia (OMIM:616000)
- SERPINA6 (serpin family A member 6): corticosteroid-binding globulin deficiency (OMIM:611489, 1/1)
- TET2 (tet methylcytosine dioxygenase 2): Aggressive systemic mastocytosis (ORPHA:98850, frequent); Systemic mastocytosis with associated hematologic neoplasm (ORPHA:98849, occasional)
- MRAP (melanocortin 2 receptor accessory protein): Familial glucocorticoid deficiency (ORPHA:361, very frequent)
- LHX4 (LIM homeobox 4): Combined pituitary hormone deficiencies, genetic forms (ORPHA:95494, frequent)
- DDC (dopa decarboxylase): Aromatic L-amino acid decarboxylase deficiency (ORPHA:35708, occasional); aromatic L-amino acid decarboxylase deficiency (OMIM:608643)
- TNNT2 (troponin T2, cardiac type): cardiomyopathy, familial restrictive, 3 (OMIM:612422, 1/1)
- SLC12A3 (solute carrier family 12 member 3): Gitelman syndrome (OMIM:263800)
- PRKAG2 (protein kinase AMP-activated non-catalytic subunit gamma 2): lethal congenital glycogen storage disease of heart (OMIM:261740, 2/5)
- CFI (complement factor I): HELLP syndrome (ORPHA:244242, occasional)
- RUNX1 (RUNX family transcription factor 1): Aggressive systemic mastocytosis (ORPHA:98850, frequent)
- HMGCL (3-hydroxy-3-methylglutaryl-CoA lyase): 3-hydroxy-3-methylglutaric aciduria (ORPHA:20, occasional)
- POU1F1 (POU class 1 homeobox 1): Combined pituitary hormone deficiencies, genetic forms (ORPHA:95494, frequent)
- SOX3 (SRY-box transcription factor 3): Non-acquired panhypopituitarism (ORPHA:90695, frequent)
- ATRX (ATRX chromatin remodeler): Neuroendocrine tumor of stomach (ORPHA:100075, very rare)
- MEN1 (menin 1): Prolactinoma (ORPHA:2965, frequent)
- AGTR1 (angiotensin II receptor type 1): renal tubular dysgenesis of genetic origin (OMIM:267430)
- CBL (Cbl proto-oncogene): Aggressive systemic mastocytosis (ORPHA:98850, frequent)
- PRDX1 (peroxiredoxin 1): methylmalonic aciduria and homocystinuria type cblC (OMIM:277400, 1/3)
- AIP (AHR interacting HSP90 co-chaperone): Prolactinoma (ORPHA:2965, frequent)
- FOXA2 (forkhead box A2): Combined pituitary hormone deficiencies, genetic forms (ORPHA:95494, frequent)

Further genes annotated to more specific terms (58):
ARSA, ATP7A, B2M, CAV1, CHCHD2, CHRNA3, COL1A1, COL5A1, COL5A2, COQ2, CTSA, CYB561, DBH, DLST, DNAJC13, DNMT3A, EIF4G1, ELP1, EPAS1, FH, GBA1, GBE1, GIGYF2, GSN, HEXB,
IL12A, IL12RB1, IRF5, KCNJ1, KIF1B, LEP, LEPR, LMNB1, LRRK2, MAX, MDH2, MMEL1, NF1, NTRK1, POU2AF1, PSAP, RAB3A, RET, SDHA, SDHAF2, SDHB, SDHC, SDHD, SLC12A1, SLC25A11,
SNCA, SPG11, SPIB, TMEM127, TNFSF15, TNPO3, TTR, VPS35

Phenotype: Hypotension
Low Blood Pressure, vascular hypotension.
Identifier: HP:0002615
Synonyms: Arterial hypotension; Low blood pressure
Parent terms: is a Abnormal systemic blood pressure
Child terms with annotated genes: Orthostatic hypotension (62); Low-to-normal blood pressure (4)
